# liver disease

Organism: Homo sapiens
Source: Harmonizome dataset DISEASES Curated Gene-Disease Association Evidence Scores
Set type: disease
Association: gene-disease associations by integrating evidence from manual literature curation
Measurement: association by literature curation

Any disease or dysfunction of the liver and the intrahepatic bile ducts.. Pathological processes of the LIVER. (Experimental Factor Ontology, EFO_0001421)

Genes (12):
ABCB11, ABCB4, AKR1D1, AMACR, ATP7B, ATP8B1, CYP7B1, HSD3B7, JAG1, NOTCH2, PRNP, SLC25A13
